positive regulation of isotype switching
Sus scrofa, Gene Ontology annotations

Any process that activates or increases the frequency, rate or extent of isotype switching.

Identifier: GO:0045830
Synonyms: positive regulation of class switch recombination; positive regulation of class switching; positive regulation of isotype switch recombination; up regulation of isotype switching; up-regulation of isotype switching; upregulation of isotype switching
Parent terms: is a positive regulation of immunoglobulin production; is a positive regulation of immunoglobulin mediated immune response; is a regulation of isotype switching; is a positive regulation of DNA recombination; is a positive regulation of B cell activation; is a positive regulation of developmental process
Regulates: positively regulates isotype switching
Child terms with annotated genes: positive regulation of isotype switching to IgE isotypes (1); positive regulation of isotype switching to IgA isotypes (4); positive regulation of isotype switching to IgG isotypes (3)
Aspect: biological process
Evidence codes: IBA biological aspect of ancestor; IEA electronic annotation; ISS sequence or structural similarity

Genes annotated directly (2):
- SHLD1 (shieldin complex subunit 1): involved in, IBA; IEA
- TFRC (transferrin receptor): involved in, IEA; ISS

Genes annotated directly: involved in, IEA (8):
HMCES, KMT5C, MAD2L2, PAXIP1, RIF1, SHLD2, SHLD3, TP53BP1

Further genes annotated to more specific terms (5):
- TNFSF13 (TNF superfamily member 13)
- PMS2 (PMS1 homolog 2, mismatch repair system component)
- MSH2 (mutS homolog 2)
- CLCF1 (cardiotrophin like cytokine factor 1)
- TGFB1 (transforming growth factor beta 1)
